GO term: molybdenum cofactor sulfurtransferase activity
Species: Arabidopsis thaliana
Database: Gene Ontology annotations
Description: Catalysis of the reaction: AH2 + L-cysteine + Mo-molybdopterin = A + H2O + L-alanine + thio-Mo-molybdopterin.
Identifier: GO:0008265
Synonyms: Mo-molybdopterin cofactor sulfurase activity; Mo-molybdopterin cofactor sulphurase activity; molybdopterin cofactor sulfurase activity; molybdopterin synthase sulfurylase activity
Parent terms: is a sulfurtransferase activity
Aspect: molecular function
Evidence codes: IDA direct assay; IEA electronic annotation; ISS sequence or structural similarity

Genes annotated directly (2):
- ABA3 (molybdenum cofactor sulfurase (LOS5) (ABA3)): enables, IDA PMID:11553608; IEA
- CNX5 (co-factor for nitrate, reductase and xanthine dehydrogenase 5): enables, ISS PMID:14581628
